Organism: Homo sapiens
Source: Probes & Drugs

Targets (10):
- CYP3A4 (cytochrome P450 family 3 subfamily A member 4): biochemical pActivity 5.4
- HPGD (15-hydroxyprostaglandin dehydrogenase): biochemical pActivity 4.6
- HSP90AA1 (heat shock protein 90 alpha family class A member 1): cellular pActivity 4.85
- HSP90AB1 (heat shock protein 90 alpha family class B member 1): cellular pActivity 4.85
- KMT2A (lysine methyltransferase 2A): biochemical pActivity 5.5
- MAPK1 (mitogen-activated protein kinase 1): biochemical pActivity 4.62
- MAPT (microtubule associated protein tau): biochemical pActivity 5.3
- MEN1 (menin 1): biochemical pActivity 5.5
- RORC (RAR related orphan receptor C): biochemical pActivity 5.48
- TP53 (tumor protein p53): biochemical pActivity 4.55

Compound: DERRUBONE
